Organism: Homo sapiens
Source: SMPDB, Enrichment Map gene sets

Genes (20):
- F10 (coagulation factor X)
- F13B (coagulation factor XIII B chain)
- F3 (coagulation factor III, tissue factor)
- GGCX (gamma-glutamyl carboxylase)
- PLG (plasminogen)
- F5 (coagulation factor V)
- FGB (fibrinogen beta chain)
- F13A1 (coagulation factor XIII A chain)
- F11 (coagulation factor XI)
- F8 (coagulation factor VIII)
- FGA (fibrinogen alpha chain)
- VKORC1 (vitamin K epoxide reductase complex subunit 1)
- F12 (coagulation factor XII)
- KLKB1 (kallikrein B1)
- FGG (fibrinogen gamma chain)
- COL1A1 (collagen type I alpha 1 chain)
- F2 (coagulation factor II, thrombin)
- PLAT (plasminogen activator, tissue type)
- F9 (coagulation factor IX)
- F7 (coagulation factor VII)

Pathway: Reteplase Action Pathway
Identifier: SMP0000285
